# mediator complex binding (GO:0036033)

Organism: Mus musculus
Source: miEAA, GO Annotations indirect mature

microRNAs (3):
mmu-miR-687 mmu-miR-1264-3p mmu-miR-3963
